Gene set: OLIG2
Species: Homo sapiens
Database: Harmonizome dataset ChEA Transcription Factor Targets
Description: oligodendrocyte lineage transcription factor 2. This gene encodes a basic helix-loop-helix transcription factor which is expressed in oligodendroglial tumors of the brain. The protein is an essential regulator of ventral neuroectodermal progenitor cell fate. The gene is involved in a chromosomal translocation t(14;21)(q11.2;q22) associated with T-cell acute lymphoblastic leukemia. Its chromosomal location is within a region of chromosome 21 which has been suggested to play a role in learning deficits associated with Down syndrome. [provided by RefSeq, Jul 2008] (NCBI Entrez Gene Database, 10215)
Link: http://www.ncbi.nlm.nih.gov/gene/10215
Set type: transcription factor
Association: target gene-transcription factor associations from low-throughput or high-throughput transcription factor functional studies
Measurement: association by data aggregation

Genes (1834):
PLCB4, ID4, HCN4, SYT13, GEMIN6, SLC8A3, GRHPR, TMEM59, GALNT9, TRH, GLRX3, HUS1, PCDH9, AFG2A, CPD, LRRC7, JKAMP, CNOT4, KCNE4, MDGA2, DDX18, RNF152, BMP3, IHH, BRIX1,
PIAS2, GSAP, GALNT17, CRABP1, RNF32, NODAL, GPR85, UCMA, CSGALNACT1, RABGAP1L, RAP1GDS1, THSD7B, CRADD, NCAPD3, HSD17B3, NECAB1, BHMT, PABPC3, PRLHR, ARSI, PHTF1, MYO1D, TAF13, POLR1A, EFHC1,
OLIG1, XRCC4, MEIS1, VAC14, PFKM, ADO, CPN1, TGFBR3, TMEM33, MAOA, DERL1, MOB2, NR2F1, GRIP1, DNAJC15, GPATCH2, ADAM7, SYT1, JPH1, ATP6V0E1, LHFPL2, HMGB1P1, BCAR3, SIL1, PDIA2,
RASGEF1C, NCAM1, MEMO1, ABCD2, MAT2B, KCNRG, DCAF5, DPYSL3, CD2AP, ICE2, EIPR1, AKNA, TPK1, DLGAP3, SPON1, GRIN3A, NTN1, ADAMTS15, PDK4, GJA1, SLC1A3, DNMT3A, PPP1CC, GNA12, GNAQ,
NXPH1, SECISBP2L, DHX35, MAN2A1, PLCL1, EXT1, EFEMP1, RBM4, IRAK1BP1, SOX2, RSU1, BPNT2, SOS2, KCNS2, GPR61, SEMA3C, CRTAP, NCOA1, AHR, NDUFS4, CPLX2, SCFD2, NRXN1, LIFR, PWWP2B,
KCNJ3, NOTCH2, P2RX2, ZC3H14, ARHGEF28, HS3ST6, TNS1, ENPP6, PPP3CA, NT5DC3, WWTR1, TNR, DDX1, RTKN2, OSR1, PHF11, WNT2B, PRSS23, ARHGEF12, WDR1, GULP1, MTR, EMILIN3, KRTAP13-2, PMAIP1,
SOX11, LEF1, GATA3, SOCS2, SHISA3, CAMKK2, FSHR, ANO6, ACTR2, PEMT, TUT1, MBNL1, GPR68, ZEB2, IRF4, CCDC7, INO80D, JAG1, SND1, EID1, PPIC, UCK2, CYB561, NRP1, DNAI4,
ELAC2, FZD2, FOXQ1, MAB21L2, STK32A, SORL1, UBE2D2, SMAD2, FIGN, STAG1, THADA, CENPF, MAPK3, LRRC40, GOLIM4, TMEM106B, CUL3, RTN4, FAH, AGO1, PAPOLA, ASS1, SIAH3, ZFAND3, TBCC,
GCA, STX17, NCK2, STK11, MCTP2, GTF2H1, EFR3A, RFX3, MGAT5, ARHGEF37, PCYT1B, TXNL1, OSBPL9, MIR346, FTMT, ST8SIA2, VWC2L, KIF5B, P2RY12, LRRC55, MMD, BAG1, SYPL1, PRAG1, STIM2,
SULT1C2, NR2F2, SCN10A, ZKSCAN3, BZW1, PGAP1, MREG, PCDH7, BRD4, PTGR3, STX11, BMAL1, OLFM4, NPFFR2, DYNC1I2, TSEN15, PSEN2, RAB12, TOLLIP, CASTOR2, IGSF11, GRID2, PPP6C, ATE1, BANP,
DPYS, RGS14, NRDC, MUC15, NLGN1, GATD1, ADAMTS5, SSU72, EIF1B, SPC25, PLXDC2, ZIC1, STARD13, BRF1, MEGF10, XTBD1, RPTOR, CBLB, CHSY1, PAICS, ST8SIA4, CDC42, RNF13, EPB41L3, SH2D3C,
BCAT1, FYTTD1, LYZL1, RHOQ, CHAC2, ADGRL3, LRRC4C, TMEM164, IMPG1, SHISA6, TMEM196, NPY2R, CYYR1, MPG, GK2, MFAP3, SP8, GASK1B, AKIRIN2, SSX2IP, FNTB, PPM1B, TAX1BP1, PLB1, UBE3A,
NEIL3, DMRTA2, CREB5, CALU, KLHL29, MLLT10, XPNPEP1, MAFB, PDAP1, MPRIP, TENT5C, CNTNAP4, RASAL2, SULT2A1, CHRD, MARCHF1, TSLIG3A, RECQL, CDV3, UBTD1, USP15, PDE7A, TAF2, COL14A1, UGT8,
CCDC82, LRRC4, GORASP2, AK7, SQOR, MTHFD1L, HIVEP3, KCNK9, HSPA4L, CHUK, TUBB2B, ETV1, ZBTB1, JAKMIP3, NNMT, NFIL3, STAG2, TRIM2, HAO1, NKX2-2, CALHM6, EPHA5, CACNA1B, PLPP7, ABLIM2,
PAX1, RAB32, NDST4, LYST, WWC2, FRS2, NEGR1, PKIA, EFCAB3, FNDC3B, SAMD3, DEUP1, DCC, TMSB4X, MYLIP, NLN, MRPS15, GAS7, ALDH18A1, CPS1, MIB1, ADAM17, CCNY, ZNF322, ADGRF5,
CPNE4, PDE3A, STARD3NL, APPBP2, MIR21, NOL4, MARK1, CD55, TMPO, FAT4, XKR5, TBC1D5, STK40, ELOB, MIR218-1, PAM, CDC27, GMPR, RNASEL, DMRT1, LDB2, GRXCR2, SKIC8, FEZ1, KHDRBS3,
CABLES1, OPRM1, SEC23A, DAAM1, F2, UBTF, AP3M1, TRANK1, PLXNA2, TNP1, DCBLD2, APP, DCAKD, NIPAL2, BTBD9, ZEB1, RPE65, WDR7, ANO4, PDE4B, SLC35H1, CCNH, FGGY, TACC2, SLC16A7,
DOK6, PLG, HADHA, THRSP, BTG1, STON1, YIPF1, PAPOLB, ZNF608, CDC7, WDSUB1, PIK3AP1, ABCC1, DUSP4, NMD3, MIR802, PRKN, RAMP3, HRH4, NPAS1, LBP, CA8, OLFML2A, TIAM1, SPRED2,
DYNLRB2, NR3C2, SARS1, DUSP14, PARD3B, LYPLAL1, TNIK, CCL25, ATP8B1, KIF1B, INPP5D, TSHR, STX8, FOS, NSMCE2, CYFIP2, MAPRE1, RASGRP1, SEMA3E, EIF2B2, SNAPC1, TRAK2, CDH19, TLE3, PCDHGC5,
BACH1, RBM25, DENND1A, SH3BP4, AHSA2P, FZD8, SESTD1, ARHGEF7, PAQR5, AARSD1, PTCH1, AKR1D1, VPS45, MAP2, NPM1, TRIML2, POU3F3, JAM2, OXR1, BTG3, BUB3, EMB, TGIF1, EPB41L4B, TMEM17,
HNRNPA2B1, LNX1, CCNG2, CADM1, TSC22D3, COA5, GLI3, PRKCA, TCF12, COL2A1, CREB3L2, PEX12, PSAPL1, CERK, SEC61A1, TRAPPC6B, PHTF2, MPDZ, ATF1, EFNA5, CRISP1, CYP51A1, PBX3, PHACTR2, RHCG,
TRPC6, EZH1, NRSN1, CDYL, TRPM3, MYO5A, PRR5L, E2F1, MIR32, POLDIP3, DLGAP2, MIS18BP1, NRBF2, PRRG4, CDH10, TNFRSF1A, PHKB, MEGF9, FABP2, CACHD1, BBX, OSTN, VIM, MTHFS, PODXL,
BIN1, EBAG9, LNPEP, CDK5RAP2, PCNX1, LAYN, BMPR2, TOX3, SCRG1, EPSTI1, RAD23B, HTR1B, VCL, SST, NRIP3, FBXO8, EFNB3, ALOX5, SPATA13, SHANK2, PTPRT, SLC30A7, NCAM2, NRF1, ROCK1,
DCN, SIPA1L3, PDSS2, TRAFD1, JAK2, ZNF385B, FLNB, ITGA11, SLC41A2, WBP4, OPN5, SLC6A8, AKAP11, EZR, GPHB5, GNS, PDHX, METAP2, SERTAD4, POU1F1, USP40, SOX6, LIMCH1, RIPK2, ARAP2,
TMEM68, NCOA2, SLC48A1, ANK3, GLI2, MID2, MCOLN3, PAWR, GDNF, SMARCE1, NETO1, ITGA4, MGAT4A, CDH6, DNAJB8, MTPN, CDK19, GRIK1, CDKN2B, NEDD4L, PKN2, MAGI3, COQ3, UCHL3, GPR141,
CTH, RNF217, TEAD1, PTGFRN, USP31, KIF20B, GRAMD2B, ARL6IP5, EFCAB10, KCNJ2, SLC39A11, SLC6A15, CD180, PDE4D, PMFBP1, POFUT2, DMD, MFHAS1, PLS1, CPOX, MBP, HEATR6, WDFY3, FSIP1, OLFM3,
CRPPA, CPPED1, RRN3, NPY, CTDP1, SEMA4C, TNFSF11, ABCA13, THSD7A, SYNPO2, NDFIP2, HERC2, DYNC1I1, ANGEL1, SNN, SLIT2, HTR2A, RAD51D, EBF3, NMT2, GBA3, LMNA, FGD3, CD44, BTRC,
VPS37B, VTA1, ENTPD7, IRX5, HAS2, GRIK2, HSPA8, TBL1XR1, CITED2, STX6, COMMD10, ZNHIT6, CYP7B1, CAVIN4, MYC, PTPN4, RFC3, ZNF365, SLC10A2, MIR874, MOGAT1, TUBB6, SGCD, IER5, EPC2,
AANAT, TLR4, BRINP1, LEMD3, SH2B2, HEMK2, DAD1, ADA, SYNPR, ZDHHC2, IL33R, CCDC68, LZTS1, TACC3, RNF121, SCRN3, CNTN3, ANKIB1, MARCHF5, FAM43A, PTGS1, RBPJ, EIF4E3, RTTN, ELF5,
FAF1, VGLL2, EVA1B, PAPSS2, ERCC8, AFDN, FAM174A, GPR63, TGFBR2, CAPN5, CD300LF, ATOH1, DPF3, ERBB3, SFTPD, LRFN5, HTR7, SLITRK1, KIF5C, LRATD1, UBASH3B, ATMIN, SOX13, ADGRL2, HNF4G,
B4GALT1, NRCAM, CSN1S1, PAQR3, FOXO1, SP4, RASGRP3, ST7, BASP1, RXRG, KLF13, MIR138-1, MIOS, LIPI, FBXO11, MYO10, MYCT1, LCA5, ALG14, RANBP17, ZBTB38, CTDSPL2, PAFAH1B2, BEND5, IDI1,
MAP3K1, PPP3CB, CUBN, MIR873, SMARCAL1, SORCS3, FGF12, EXOC3, SLC24A5, LRRC1, POLL, SETD5, KIF16B, PSMD10, LMNB1, DAB2, PHLPP1, RAC1, FLRT3, STK39, SLC45A1, BIN3, LIN28A, ERRFI1, VTI1A,
DNAJC27, KCNV1, DMRTB1, TUBB3, ELMO1, NR4A2, BBOX1, PLEKHG1, GMNN, CPM, SUCLG2, CDCA7, B4GALT5, KLHL14, NFIA, NEUROD6, ADRB2, PRPF40A, MED8, CDC5L, ADAMTS9, EFHD2, GPX7, FLRT2, NR1I2,
PURB, NARS2, TGFB2, PLTP, MIR124-2, MOBP, ARL4A, GFPT1, MAOB, TBX2, B4GALT6, ZFP64, JAK1, DCLK1, CNTN6, ADAM19, ARHGAP18, IGF1R, SIAH1, SLC35A5, FXN, TRIB2, FUT9, OSBP2, RNPC3,
ARL6IP1, ATP10A, TMEM182, ARHGEF3, PHEX, FRMD3, VEPH1, RWDD3, TSPAN11, VPS13B, PPP2R2A, GNAO1, DCP2, STOML3, CXCL13, ADCYAP1R1, UCHL5, CSRP3, RNF144A, SACM1L, UTP18, GDF6, GPM6B, NTM, APH1B,
KCNIP4, MEIS2, FSTL4, SAE1, ADRA1B, PIP4P2, MAF, RIC8B, TBC1D2, PLPPR5, CYTH3, TECTB, HTR2B, GALNT3, TANK, SOS1, CHAC1, RAPGEF5, CASK, SNRK, ACADL, CD8A, TANC2, MIR761, ETV5,
GPAM, GATM, LMCD1, VWA3A, VPS50, DIO2, PTH2R, BBS10, TSC22D2, EXOSC9, PSAT1, TP63, TUBGCP5, RPS17, CXCL11, SEMA6D, ITGB6, NDST3, CLEC14A, C1QTNF9, ACTN4, BMP8A, COXFA4, KCNA10, ROBO1,
MIR137, ARMCX2, NOX3, CPEB4, CBLN4, BIRC2, TMTC2, IL22RA1, MIR708, CYLD, KCNA3, SLC17A6, ZCCHC12, PLXNB3, TRDN, RUNX2, CTNNA2, SLC1A4, CORIN, DLEU7, TNFAIP8, CCDC85A, KCNJ5, PCDH17, TMEM192,
ZBTB37, MSRB2, IVNS1ABP, CHST9, GCH1, TFAP2A, TIMM10B, SLC5A3, RYBP, GDF7, DPYD, CCND2, FOXG1, SNX30, EEF1E1, WDFY2, PRIM2, DARS1, GRIA2, HDGFL1, PRPS1, TENT5A, TWF1, WARS2, EPB41L4A,
CCL28, GABARAPL1, CCNB2, TPP2, ADCY5, BCL10, LONP2, ANKRD44, MANBA, TMEM63A, CPE, SMURF2, PIK3C3, IL1R1, MIR100, ORAI2, SERINC5, HTR1A, ESAM, CAVIN2, MIR876, GLRB, GPR37, MYCBP2, NLK,
CRHR2, DNAJC6, SH3GLB1, FHDC1, CNTLN, SLC37A1, DGKI, ZDHHC21, HSPA5, ST6GAL1, ENO4, PDLIM1, NFASC, LRRTM4, IL6R, RFK, CDK14, GRIA3, EPDR1, OPCML, EFL1, ODF1, LIPN, AUH, CRIM1,
SCIN, TMEM170B, GNL3, EXO1, ZNF438, ITGB8, MOCS2, EPHB3, PDLIM3, DGUOK, XPR1, MIR3120, DYRK2, GATA6, DCHS1, NUP35, XRRA1, ITGA8, OXSM, CCSER1, SLC75A1, DIP2A, PITPNB, SLC7A9, CACNA2D3,
TMEM79, DUSP10, TDRD3, MARF1, GLDN, MIR331, PTPRM, UNCX, GPBP1L1, ABLIM3, CBLN2, NR2C2, KANK4, TYW5, MTMR10, COMMD8, NFKBIZ, OGA, SPRY1, CACNB2, ALX4, GBE1, MEX3C, IL1R2, AFF3,
FBN2, INTS10, TBX5, DIMT1, WNT7B, AKT3, SPTLC3, HAPLN1, KIF13B, EFCAB9, MIR592, CPVL, DPP6, CHD1, C1QTNF7, SPINK13, SLC9B2, TRPC7, ITPR3, SLC25A1, HOOK1, PSEN1, ACTL7B, PPP2R2D, HCN1,
NEURL1B, FANCL, AMPH, DPY19L1, KLF12, NMBR, CACNG3, ATG4C, GPC5, POLR2E, HSF2, PROKR2, GPR20, TPD52L1, TNFSF13B, SEMA3A, CBX7, SEC61G, PPP4R2, SEPTIN8, CBFA2T2, CADM2, LRRK1, SLC30A1, HEYL,
TINAG, SLC26A7, DNASE1L3, MACROH2A1, FMO9P, DDHD1, SLITRK5, KHDRBS2, DHRS4, GZMK, RCN1, RIOX2, MPO, TLE4, RIMBP2, NEK11, FBXO33, COG6, DNAJB9, CGA, DSCAM, PEX2, TUBGCP3, LARGE2, EGFL6,
ALCAM, SLF1, CLIP4, WWP2, GHR, ARID4A, PTEN, SYT8, ZFAT, CLINT1, SLC7A11, PPP1R12A, MME, CHCHD3, SIPA1L1, RECK, DAPL1, HCRTR2, TENM2, MRPL17, ADRA1D, BLOC1S5, MB21D2, HSPA12A, SLC44A3,
CSRP1, EIF4G3, MYOT, CRTAM, FAM185A, AQR, ASAH2, RAP2A, PPP1R1C, PAX7, TOM1L2, DUSP21, PAK5, PIGT, SLC9C1, AKAP6, AGO4, EHHADH, PCDH20, EIF4G2, CLRN3, REEP3, CD28, RBM22, PTN,
IPPK, IFT70A, HEXA, LPAR4, MUC13, TFPI2, URM1, SNX7, FAM107B, NCS1, NRXN3, TACR3, TMEM140, NID2, LGR4, SV2C, INPP4B, LRCH1, DSTN, SGMS1, IRS1, EVA1A, DAB1, APAF1, PSME3IP1,
GADD45G, PLPPR4, ETS1, DCAF10, XPO4, RAB28, FZD1, CADM3, DDX20, MYO1E, CENPC, TSG101, FOLH1, GPD2, PLSCR4, GNG13, MC2R, WWP1, VLDLR, GPAT3, NUDT12, CDK5RAP1, ZNF521, LRPAP1, CFLAR,
KCNIP2, CYB5D2, TCERG1L, FGD4, ANGPT1, RELL1, ARHGAP5, GAS2, LRRTM1, RRS1, MON1B, GABRG3, ELFN1, RNF144B, MTUS1, LMO4, DDX59, DYNLT5, PRG4, AKAP1, TPH1, SPATS2L, KCNMA1, ERBB4, WNT5A,
MKRN1, RORA, TAFA4, POU3F4, MITF, SNTB1, KCNH8, RHOH, TSPAN3, IMP4, FBXW7-AS1, DCX, STRAP, IRX4, KIDINS220, AVEN, CGNL1, ARHGAP26, PPFIBP1, DDX10, CDH1, ARSJ, ACTB, CARMIL1, USP46,
APOD, CUL1, OSR2, BCL9, CPA6, SLIT3, TET1, MDFIC, AGTR1, ARHGAP21, TCP11L1, GPR158, SNTN, GFRA4, OPHN1, MAP4K4, NEURL1, SCFD1, ABCC4, AGMAT, RPUSD4, CKMT2, CDS2, SLCO3A1, KRTAP7-1,
BTF3, TRUB2, ZBTB14, CD24, USP25, MECOM, RPRM, SLC30A5, SLC18A1, SLCO4C1, PLPP4, CDH11, USP47, LRRC17, CLDN11, TRIM72, LATS2, MIRLET7I, ACAP2, ZNF507, SIAH2, G2E3, DCLK3, TENT4A, NEK1,
CLVS1, DAPK1, ZMAT4, SLC6A1, TACC1, ZFP36L1, LMO7, GSDMC, GRB14, FAM53B, STAM, INHBA, RGMA, LRRN3, PDLIM5, ADSL, PBX1, TRPC3, DNM3, GALC, EIF1AX, PGR, HMGA2, FCSK, EFNB2,
SWAP70, SRP72, ZFYVE1, PPP2R1B, RAPGEF2, DPY19L3, PRELID3A, NFYC, SH2D4A, EGLN3, ELK3, ITGAL, ACVR2A, CETN3, PLCD4, CNTNAP5, SLAIN2, LBR, REV3L, PDE6A, LHFPL1, TOX, IRX6, CACNA1D, BARD1,
SEC14L5, NTRK3, RNASE2, GPT2, MEX3B, EIF2AK1, CFAP20, LRP2, NMUR2, MSC, CDH2, ADCK1, SIKE1, MIR551B, MIR205, LRP11, CEMIP2, COL4A1, TRHDE, POLR3B, TRUB1, SLC44A1, RPS29, ABRA, SLC14A2,
RAP1A, TFEC, CA6, NKX6-2, TMEM163, TBC1D14, PCSK1, TENM4, KLF15, PPA2, TMED10, SH2D4B, SCAF8, SLFNL1, SPACA1, ZNF622, NKX6-1, NDUFB2, KRT18, POSTN, PABIR1, FAM76B, SPATA2, POU2AF1, SPTAN1,
SNRPB, TARS1, PIAS1, PALM2AKAP2, IPCEF1, NDUFV3, DPP10, PPCDC, DIP2C, CACNG5, LRRFIP2, FGFR2, NAV3, DHX36, ZSWIM2, GRM7, LDHAL6B, TBL1X, BET1, FUT8, EPHA3, TLE1, TMEM53, CSNK1G2, DMAP1,
BMP4, RNF138, DET1, PPP2R3C, PENK, RPIA, LAP3, SCHIP1, CDC42BPA, ZBTB43, PHYHIPL, CBY2, TTR, TBX3, PPP2R3A, ACSS3, ABCA5, ROS1, MAGED1, NOD1, RPE, GALNT5, ADAMTS7, BCOR, TNNI3K,
CAPZA3, ABAT, SMC5, EXOC6, RARS1, PLPP3, DCUN1D1, RGS7BP, CCDC32, CAPNS2, GABBR2, DPYSL5, PRDM2, LRP1B, SEMA5A, CHRNA7, ATF6, GTF2E2, ITGA1, KLF7, S100A11, DISP2, NEURL2, SNX18, PCSK9,
DKK3, TSC22D1, CSNK1G3, PLK2, GGH, HS3ST1, PDE1C, JAM3, NECTIN3, RANBP6, BMP2, RSBN1L, RASA1, ASAH1, NIBAN1, TMEM100, DNAJC12, PDE5A, CDH8, PREX2, ADCY1, CHST11, FOXJ3, PCCB, AGPS,
ARHGAP15, MIR9-2, FAM91A1, EMC2, PURG, LETMD1, CD81, CCKAR, STK17B, PRKCE, CASP8AP2, ALDH3B1, PSMG4, SUCLA2, SAT1, ITPRID2, CELF2, CHCHD6, TFDP2, DCAF8, NAP1L4, NR1H4, MICU3, RELN, KCNJ12,
SLC38A1, IRF2, CBX5, SRGAP2, ZNF516, DLAT, TCEA1, ZBTB10, DTWD2, NCEH1, PEX11G, POLE4, RNF166, NCALD, TRAK1, RRM1, EEPD1, B3GALT5, PLEKHH1, SEZ6L, RAB18, RPS6KA2, ADORA3, PLCH1, APOB,
ROBO2, KCNH5, PRRG1, PTPN12, CLIP1, TYRP1, SNX19, PRKACB, SGSM3, MICAL2, ARMCX1, ZBTB20, RAB6B, GPR151, A1BG, GADD45A, NF1, PTCHD1, IL16, ADAR, SLC67A2, IQSEC3, NUAK1, CHRM3, KIRREL3,
TGDS, PARD6G, HARS1, PALM, FGF7, VWA5B1, CENPK, RNF24, RALGPS2, RPS27, TRMT5, HIPK3, ID2, SEPTIN7, GAP43, HTR1F, TNFRSF17, CHD6, SPRY2, PHF14, TECTA, GFRA2, TTI1, KCNK2, DDO,
EIF3H, ATP1B3, IL6ST, SLC4A3, PLPPR1, EPHA4, RIT2, GNA14, FOXB1, UTRN, TPO, COL5A2, UBN2, PTX3, FREM1, SESN3, ARHGAP24, SOX10, PCTP, PABPC5, POU2F1, WHRN, PPIL4, CAMK2D, CDC42SE2,
OXCT1, SLC38A9, SSPN, PLIN2, RRAGA, POU5F2, IL1RAP, TBC1D21, MAP2K6, KCNN2, HNRNPH1, TRIM24, ACOD1, ATP9B, TMC1, HES1, SGMS2, IGFBP7, HACE1, ELOVL2, DPH6, CLSTN2, TSPAN12, AZI2, PCDH18,
PPP1R9A, CDC37L1, CRX, AXIN1, NRG1, ARHGAP39, PLXND1, PLOD2, CA2, TBX18, DNAAF5, NR3C1, AP1S3, RBKS, ABR, FAR1, SLC18A2, SGK1, SLC24A2, TECRL, YIPF7, BTD, NUP160, ELOVL6, TBCEL,
ZNF706, NACC1, CYP1A1, RPL38, TMEM135, TMX1, SOCS1, DCLK2, LYPD1, SLITRK6, ARHGAP28, AZIN1, SPP2, GNPDA2, APBA2, GDPD1, CSMD1, ATOH8, PTAFR, UBE2D3, EEA1, SREK1, SOD1, RND3, E2F3,
MOB1B, TM7SF3, FNDC3A, MORC3, QTMAN, RGR, MED28, JRKL, TSGA10, MEI4, POT1, CYRIA, FAM3C, NPHP3, EPHA7, CD83, AMN1, NOL10, MIR190A, IRX1, CMTM7, MIR598, TMEM126B, BCL2, PAK2,
SPINK8, CCR5, CRNKL1, NDUFS5, SRPK2, B3GALT1, AGK, SLC22A23, SPOCK3, OSTF1, LRRTM2, PPP1R17, COP1, PLCB1, NUP155, NSG1, THRB, WDR3, BMPER, TPRG1, SLC1A1, KCNE2, SAMD4A, GPC4, RIOK2,
SYTL3, PIGQ, ARID3B, HDAC2, FCHSD1, RPS4Y2, TMEFF2, MBD2, SCEL, TJP1, INVS, MGAT4C, PPP1R15B, PIK3R1, MIR568, SHISA2, GPR149, WDR75, PDE1A, PRPF18, XRCC5, GMDS, ELAVL4, SAMD5, CRB2,
OXGR1, GFRA1, SRSF4, SLC2A2, PACRG, XRN2, ELAVL2, TBC1D10A, KALRN
